Organism: Mus musculus
Source: miEAA, GO Annotations indirect mature

microRNAs (10):
mmu-miR-181b-5p, mmu-miR-324-3p, mmu-miR-130b-3p, mmu-miR-122-5p, mmu-miR-24-3p, mmu-miR-541-5p, mmu-miR-34b-5p, mmu-miR-15a-5p, mmu-miR-29b-2-5p, mmu-miR-425-5p

microRNA set: ATP biosynthetic process (GO:0006754)
